# early recombination nodule

Organism: Drosophila melanogaster
Source: FlyBase phenotype annotations (phenotypic class, or the anatomical structure affected)

Genes whose perturbation gives this phenotype (1):
- mei-W68 (meiotic W68): mei-W68<L1> PMID:12702679; mei-W68<1> PMID:12702679
